Organism: Homo sapiens
Source: Alliance of Genome Resources disease annotations
Evidence codes: IAGP association of genotype and phenotype; IDA direct assay; IEA electronic annotation; IEP expression pattern; IMP mutant phenotype

Associated genes (92):
- ACE (angiotensin I converting enzyme): implicated via orthology, IEA based on Ace (Rno)
- AGER (advanced glycosylation end-product specific receptor): marker via orthology, IEA based on Ager (Rno) | marker, IEP PMID:22669512
- AGT (angiotensinogen): implicated via orthology, IEA based on Agt (Rno)
- ALOX5 (arachidonate 5-lipoxygenase): marker, IEP PMID:8621765
- ANXA1 (annexin A1): marker via orthology, IEA based on Anxa1 (Rno)
- AP3B1 (adaptor related protein complex 3 subunit beta 1): implicated, IAGP PMID:12125811
- B3GAT1 (beta-1,3-glucuronyltransferase 1): marker via orthology, IEA based on B3gat1 (Rno)
- BAD (BCL2 associated agonist of cell death): marker via orthology, IEA based on Bad (Rno)
- BDKRB1 (bradykinin receptor B1): implicated, IDA PMID:20451601
- BDNF (brain derived neurotrophic factor): marker, IEP PMID:12917229
- CAT (catalase): marker, IEP PMID:21190578
- CCL11 (C-C motif chemokine ligand 11): marker, IEP PMID:17620002
- CCL17 (C-C motif chemokine ligand 17): marker via orthology, IEA based on Ccl17 (Rno) | marker, IEP PMID:19715610
- CCL19 (C-C motif chemokine ligand 19): marker, IEP PMID:17717200
- CCL2 (C-C motif chemokine ligand 2): marker via orthology, IEA based on Ccl2 (Rno)
- CCL21 (C-C motif chemokine ligand 21): marker, IEP PMID:17717200
- CCL22 (C-C motif chemokine ligand 22): marker, IEP PMID:19715610 | marker via orthology, IEA based on Ccl22 (Rno)
- CCN2 (cellular communication network factor 2): marker via orthology, IEA based on Ccn2 (Rno)
- CCR4 (C-C motif chemokine receptor 4): marker via orthology, IEA based on Ccr4 (Rno)
- CCR5 (C-C motif chemokine receptor 5): marker, IEP PMID:15802346
- CCR8 (C-C motif chemokine receptor 8): marker via orthology, IEA based on Ccr8 (Rno)
- CD36 (CD36 molecule (CD36 blood group)): implicated via orthology, IEA based on Cd36 (Rno)
- CDH1 (cadherin 1): marker, IEP PMID:20495078 | marker via orthology, IEA based on Cdh1 (Rno)
- CHI3L1 (chitinase 3 like 1): marker, IEP PMID:20888745
- CHIT1 (chitinase 1): implicated, IDA PMID:19347743
- CHRM3 (cholinergic receptor muscarinic 3): implicated, IMP PMID:18480105
- COL1A1 (collagen type I alpha 1 chain): marker via orthology, IEA based on Col1a1 (Rno)
- COL1A2 (collagen type I alpha 2 chain): marker via orthology, IEA based on Col1a2 (Rno)
- CSF2 (colony stimulating factor 2): marker via orthology, IEA based on Csf2 (Rno)
- CXCL8 (C-X-C motif chemokine ligand 8): implicated, IMP PMID:28011398
- CYSLTR1 (cysteinyl leukotriene receptor 1): marker via orthology, IEA based on Cysltr1 (Rno)
- DEFB1 (defensin beta 1): marker, IEP PMID:17000097
- DEFB4A (defensin beta 4A): marker, IEP PMID:17000097
- DNM1L (dynamin 1L): marker via orthology, IEA based on Dnm1l (Rno) | marker, IEP PMID:25284615
- EDN1 (endothelin 1): marker via orthology, IEA based on Edn1 (Rno) | marker, IEP PMID:8099638; IEP PMID:9284832
- EGFR (epidermal growth factor receptor): marker via orthology, IEA based on Egfr (Rno)
- EGR1 (early growth response 1): marker, IEP PMID:19347046
- ELANE (elastase, neutrophil expressed): implicated via orthology, IEA based on Elane (Rno)
- FAM111B (FAM111 trypsin like peptidase B): implicated, IAGP
- GCH1 (GTP cyclohydrolase 1): marker via orthology, IEA based on Gch1 (Rno)
- GSTP1 (glutathione S-transferase pi 1): marker, IEP PMID:17044913
- HABP2 (hyaluronan binding protein 2): marker via orthology, IEA based on Habp2 (Rno)
- HGF (hepatocyte growth factor): marker, IEP PMID:8952317
- HSP90AA1 (heat shock protein 90 alpha family class A member 1): marker via orthology, IEA based on Hsp90aa1 (Rno)
- HSP90AA4P (heat shock protein 90 alpha family class A member 4, pseudogene): marker via orthology, IEA based on Hsp90aa1 (Rno)
- HSP90AB1 (heat shock protein 90 alpha family class B member 1): marker via orthology, IEA based on Hsp90ab1 (Rno)
- HSP90AB3P (heat shock protein 90 alpha family class B member 3, pseudogene): marker via orthology, IEA based on Hsp90ab1 (Rno)
- HSPD1 (heat shock protein family D (Hsp60) member 1): marker via orthology, IEA based on Hspd1 (Rno)
- ICAM1 (intercellular adhesion molecule 1): marker via orthology, IEA based on Icam1 (Rno)
- IGFBP3 (insulin like growth factor binding protein 3): marker, IEP PMID:15681824
- IGFBP5 (insulin like growth factor binding protein 5): marker, IEP PMID:15681824
- IL13 (interleukin 13): marker, IEP PMID:19654941 | marker via orthology, IEA based on Il13 (Rno)
- IL15 (interleukin 15): marker, IEP PMID:21309737
- IL17A (interleukin 17A): marker, IEP PMID:20176803 | marker via orthology, IEA based on Il17a (Rno)
- IL18 (interleukin 18): marker, IEP PMID:15308504
- IL18R1 (interleukin 18 receptor 1): marker, IEP PMID:15308504
- IL1A (interleukin 1 alpha): marker via orthology, IEA based on Il1a (Rno) | implicated, IAGP PMID:17309781
- IL1B (interleukin 1 beta): implicated via orthology, IEA based on Il1b (Rno)
- IL1RN (interleukin 1 receptor antagonist): implicated, IAGP PMID:17056243; IAGP PMID:10934117 | marker, IEP PMID:7767546
- IL4 (interleukin 4): marker via orthology, IEA based on Il4 (Rno)
- JAG1 (jagged canonical Notch ligand 1): marker via orthology, IEA based on Jag1 (Rno)
- MBL2 (mannose binding lectin 2): implicated, IAGP PMID:18637104
- MFN2 (mitofusin 2): marker via orthology, IEA based on Mfn2 (Rno)
- MIR21 (microRNA 21): marker via orthology, IEA based on Mir21 (Rno)
- MIR223 (microRNA 223): marker via orthology, IEA based on Mir223 (Rno)
- MIR30A (microRNA 30a): marker via orthology, IEA based on Mir30a (Rno)
- MMP1 (matrix metallopeptidase 1): implicated via orthology, IEA based on Mmp1 (Rno)
- MMP9 (matrix metallopeptidase 9): marker via orthology, IEA based on Mmp9 (Rno)
- MUC5AC (mucin 5AC, oligomeric mucus/gel-forming): marker via orthology, IEA based on Muc5ac (Rno)
- NFE2L2 (NFE2 like bZIP transcription factor 2): implicated via orthology, IEA based on Nfe2l2 (Rno)
- NGF (nerve growth factor): marker, IEP PMID:12917229
- NKX2-5 (NK2 homeobox 5): marker via orthology, IEA based on Nkx2-5 (Rno)
- NOTCH1 (notch receptor 1): marker via orthology, IEA based on Notch1 (Rno)
- PDGFRA (platelet derived growth factor receptor alpha): marker via orthology, IEA based on Pdgfra (Rno)
- PLAU (plasminogen activator, urokinase): implicated, IDA PMID:7516275 | implicated via orthology, IEA based on Plau (Rno)
- PTGS2 (prostaglandin-endoperoxide synthase 2): implicated, IAGP PMID:21681100 | marker via orthology, IEA based on Ptgs2 (Rno)
- SCGB1A1 (secretoglobin family 1A member 1): marker via orthology, IEA based on Scgb1a1 (Rno) | marker, IEP PMID:21239758
- SERPINE1 (serpin family E member 1): marker via orthology, IEA based on Serpine1 (Rno) | implicated, IDA PMID:20061390
- SFTPA1 (surfactant protein A1): marker, IEP PMID:10543276; IEP PMID:19347046 | implicated, IAGP PMID:13680361
- SFTPB (surfactant protein B): implicated, IAGP PMID:13680361
- SFTPC (surfactant protein C): implicated, IAGP PMID:20656946
- SMAD4 (SMAD family member 4): implicated via orthology, IEA based on Smad4 (Rno)
- STAT1 (signal transducer and activator of transcription 1): implicated via orthology, IEA based on Stat1 (Rno)
- TFPI (tissue factor pathway inhibitor): implicated, IDA PMID:16338226
- TGFB1 (transforming growth factor beta 1): implicated, IMP PMID:18403781 | implicated via orthology, IEA based on Tgfb1 (Rno)
- TGFBR2 (transforming growth factor beta receptor 2): marker via orthology, IEA based on Tgfbr2 (Rno)
- TIMP1 (TIMP metallopeptidase inhibitor 1): marker via orthology, IEA based on Timp1 (Rno)
- TLR9 (toll like receptor 9): marker, IEP PMID:18633634
- TNF (tumor necrosis factor): implicated, IAGP PMID:12030733
- TOP2A (DNA topoisomerase II alpha): implicated, IDA PMID:16180014
- TWIST1 (twist family bHLH transcription factor 1): marker, IEP PMID:19893041
- VWF (von Willebrand factor): marker via orthology, IEA based on Vwf (Rno)

Further genes annotated to more specific terms (46):
ACKR1, AKT1, APOA1, BRD4, CCR3, CFLAR, CRLF2, CXCL14, CXCL5, DDR1, EHMT2, EP300, F3, FGFR2, FOSL2, HBA1, HBA2, HBB, HLA-DRB1, HSPA1A, HSPA1B, HSPA1L, IL2RA, IL33R, KLRK1,
MAPT, MICA, MIR184, MIR31, MMP3, MUC1, NEDD4L, NTRK2, PARP1, POT1, RNASE3, RORA, SERPINE2, SETD2, SLC40A1, SMAD2, SMAD6, STAT3, TERT, THBD, TSLP

Disease: pulmonary fibrosis
An interstitial lung disease that is characterized by destruction, scarring, and thickening of the interstitial lung tissues and progressive pulmonary function loss in a restrictive pattern, has symptom progressive shortness of breath, fatigue, and chronic cough, possibly has material basis in exposure to certain chemicals, autoimmune conditions, and radiation. It can be caused by inhaling hazardous chemicals, certain diseases, medication and genetics or unknown causes.
Identifier: DOID:3770
Synonyms: fibrosing alveolitides; Fibrosing Alveolitis; fibrosis of lung; pulmonary fibroses
Parent terms: is a interstitial lung disease; is a Fibrosis
Child terms with annotated genes: idiopathic pulmonary fibrosis (53)
